Gene list: 16203770-Table4
Species: Homo sapiens
Database: Harmonizome dataset GeneSigDB Published Gene Signatures
Study: PMID:16203770
Link: http://genesigdb.org/genesigdb/signaturedetail.jsp?signatureId=16203770-Table4
Set type: PubMedID
Association: gene-PubMedID associations by PubMedID of publication reporting gene signature
Measurement: association by data aggregation

Genes (58):
AGGF1, ANGEL1, ASPN, BAIAP2, CD84, CDH11, COL15A1, COL5A2, COPS6, DESI2, ECM2, EIF3B, EIF4E2, FN1, FNDC3A, GADD45B, GADD45G, GNE, HNRNPA0, HNRNPH3, ICAM3, IL6, JAK1, JUNB, JUND,
KLK2, KLK3, LAMA4, LAMB1, LTBP2, LUC7L3, MCL1, MRPL20, MRPL57, NMT2, NOL8, PECAM1, PTMA, RPL34, RPL35A, RPL36, RPS14, RPS16, RPS18, RPS21, RPS29, SDC2, SF3B1, SNORA69, SPARC,
SRSF11, SRSF7, ST3GAL6, STAT5B, THBS1, UBE3A, VCAN, VWF
